Set: prmt3
Organism: Homo sapiens
Source: Harmonizome dataset GeneRIF Biological Term Annotations
Set type: biological term
Association: gene-biological term associations from literature-supported statements describing functions of genes
Measurement: association by literature curation
protein arginine methyltransferase 3. This gene belongs to the protein arginine methyltransferase (PRMT) family. The encoded enzyme catalyzes the methylation of guanidino nitrogens of arginyl residues of proteins. The enzyme acts on 40S ribosomal protein S2 (rpS2), which is its major in-vivo substrate, and is involved in the proper maturation of the 80S ribosome. Alternative splicing results in multiple transcript variants. [provided by RefSeq, Aug 2013] (NCBI Entrez Gene Database, 10196)

Genes (8):
EPB41L3 NR1H3 PADI4 PRMT1 PRMT3 PRMT5 RPS2 SCN5A
